Gene set: MP_ABSENT_PODOCYTE_SLIT_DIAPHRAGM
Species: Mus musculus
Database: MSigDB 2026.2.Mm, Mammalian Phenotype Ontology
Description: absence of the thin membrane that covers the podocyte filtration slit which allows small molecules such as water, glucose, and ionic salts to pass through while retaining larger macromolecules in the bloodstream
Exact source: MP:0008061

Members (9):
Foxc2, Nphs1, Lmx1b, Cd151, Hprt1, Sgpl1, Podxl, Myo9a, Nphs2
